GO term: amphisome membrane
Species: Canis lupus familiaris
Database: Gene Ontology annotations
Description: Any membrane that is part of an amphisome.
Identifier: GO:1904930
Parent terms: is a autophagosome membrane; part of amphisome
Aspect: cellular component
Evidence codes: IEA electronic annotation

Genes annotated directly: located in, IEA (7):
- CHMP1A (charged multivesicular body protein 1A)
- CHMP2A (charged multivesicular body protein 2A)
- CHMP2B (charged multivesicular body protein 2B)
- CHMP3 (charged multivesicular body protein 3)
- CHMP4A (charged multivesicular body protein 4A)
- CHMP4C (charged multivesicular body protein 4C)
- CHMP7 (charged multivesicular body protein 7)
